CDK5
Homo sapiens, Harmonizome dataset PhosphoSitePlus Substrates of Kinases

cyclin-dependent kinase 5. This gene encodes a proline-directed serine/threonine kinase that is a member of the cyclin-dependent kinase family of proteins. Unlike other members of the family, the protein encoded by this gene does not directly control cell cycle regulation. Instead the protein, which is predominantly expressed at high levels in mammalian postmitotic central nervous system neurons, functions in diverse processes such as synaptic plasticity and neuronal migration through phosphorylation of proteins required for cytoskeletal organization, endocytosis and exocytosis, and apoptosis. In humans, an allelic variant of the gene that results in undetectable levels of the protein has been associated with lethal autosomal recessive lissencephaly-7. Alternative splicing results in multiple transcript variants. [provided by RefSeq, May 2015] (NCBI Entrez Gene Database, 1020)

Link: http://www.ncbi.nlm.nih.gov/gene/1020
Set type: kinase
Association: substrate-kinase associations from low-throughput or high-throughput phosphoproteomics data
Measurement: association by data aggregation

Genes (96):
ADD2, AGAP2, AMPH, APEX1, AR, ATM, AXIN1, BCL2, CACNA1C, CASK, CDK16, CDK5R1, CDK5R2, CDKN1B, CLOCK, CORO1A, CRMP1, CTNNB1, CTNND2, DAB1, DBN1, DCX, DIXDC1, DNM1, DNM1L,
DNMT1, DPYSL2, DPYSL3, DRD2, ELAVL1, EPRS1, ESYT1, EZR, FOXO1, FZR1, HDAC5, HTRA2, HTT, KALRN, LMTK1, LMTK2, MAP2K1, MAP2K2, MAPT, MEF2A, MEF2D, MYC, NDEL1, NEFL, NES,
NFAT5, NFE2L2, NOS3, NR3C1, NTRK2, PAK1, PHACTR3, PIK3C3, PIP5K1C, PLD2, PMAIP1, PPARG, PPP1CA, PPP1R1A, PPP1R1B, PPP1R2, PPP1R9B, PRDX2, PRKN, PRNP, PSEN1, PTK2, PXN, RASGRF1, RASGRF2,
RB1, RHOQ, SEPTIN5, SH3GLB1, SIPA1L1, SNTB2, SRC, STAT3, STK24, STMN1, STMN3, SUDS3, SYN3, TH, TLN1, TP53, TPPP, TRPV1, VIM, WASF2, XDH
